Organism: Danio rerio
Source: Gene Ontology annotations
Aspect: biological process
Evidence codes: IBA biological aspect of ancestor

Genes annotated directly (1):
- cpne3 (copine 3): involved in, IBA

Further genes annotated to more specific terms (1):
nrg1

GO term: ERBB2 signaling pathway
The series of molecular signals initiated by binding of a ligand to the tyrosine kinase receptor ERBB2 on the surface of a cell. The pathway ends with regulation of a downstream cellular process, e.g. transcription. ERBB2 receptors are themselves unable to bind to ligands, but act as a signal-amplifying tyrosine kinase within a heterodimeric pair.
Identifier: GO:0038128
Synonyms: ERBB2 signalling pathway; HER2 signaling pathway; NEU signaling; receptor tyrosine-protein kinase erbB-2 signaling pathway
Parent terms: is a ERBB signaling pathway
Child terms with annotated genes: ERBB2-ERBB3 signaling pathway (1)
